Gene set: DDIT3 human tf ARCHS4 coexpression
Species: Homo sapiens
Database: Enrichr library ARCHS4 TFs Coexp
Set type: genes whose expression correlates most with the named gene across public RNA-seq samples
Resource: http://amp.pharm.mssm.edu/archs4

Genes (299):
ABCA5 ABHD18 AC006153.3 ACTR10 ACTR3C AMZ2P1 ANXA7 AP5S1 APIP ARF4 ARFGAP3 ARL1 ATF3 ATP6V0B ATP6V0E1 ATP6V1D ATP6V1G1 BCAS2 BCL10 BHLHE41 BLOC1S3 BLZF1 BUD31 C1orf174 C1orf56
C2CD4A C6orf62 CA5BP1 CACUL1 CCDC59 CCPG1 CDKN1A CFAP20 CFAP68 CGRRF1 CHAC1 CHORDC1 CLGN CLK1 CNOT9 CNTD1 COPB1 COQ10B COX14 COX7A2L CPEB4 CPNE8 CREB3 CRIPT CSNK1A1
CTBS CTD-2540L5.9 CTD-2554C21.2 CTH CYCS CYSTM1 DAD1 DERL2 DHFR2 DIABLO DNAJB9 DNAJC12 DNAJC3 DUSP10 DYNC2LI1 DYNLT3 EAF1 EDA2R EGR1 EIF1AD EIF1B EIF2AK3 EIF5AL1 EMC2 ENPP5
ERLN ERO1A ERO1B ESCO1 EXOSC6 EYA3 FAM76A FDCSP FFAR4 FICD FNIP1 FTL FTLP2 FXYD2 GARS1 GDF15 GHITM GIPR GNAI3 GOLT1B GPR143 GPR22 GS1-124K5.2 H3-3B HBP1
HEPACAM2 HERPUD1 HSD17B14 HSPA5 HSPA9 HYPK IAH1 IFRD1 IFT20 ING3 INS INSIG2 IRF2BP2 JMJD6 KLF10 LACTB2 LRIF1 LYRM2 LYSMD1 MAD2L1BP MAGEH1 MAP1LC3B MDM2 MED10 MFSD2A
MIDEAS MIER1 MORF4L2 MPC1 MRLN MRPL18 MRPL49 MUL1 MYNN NAA20 NDUFA9 NEU1 NFU1 NIM1K NKAPL NKX2-2 NOAZFP NPRL2 NR0B1 NT5DC3 OCLN OPN1SW OR7D2 OR8S1 OSER1
OTUD6A PDCD6IPP2 PDXDC2P PER2 PFKFB2 PGM3 PHKG1 PHPT1 PHYH PIGA PIGP PJA2 PLA2G4C PNPLA8 PPIL4 PPP1CB PPP1R15A PPP1R15B PRELID3B PRR34 PRXL2C PSMD12 PSPH PSPHP1 PTEN
PTP4A1 PXT1 RAB18 RAB21 RAB22A RABL3 RASGEF1B RFX6 RGPD5 RGS9 RIN2 RNASEK-C17orf49 RNF113A RP11-1281K21.1 RP11-139K1.2 RP11-141C7.2 RP11-15E18.5 RP11-16E23.4 RP11-241F15.1 RP11-345J4.5 RP11-460G11.2 RP11-500M8.7 RP11-546M4.1 RP11-611O2.3 RP11-61L23.2
RPL12P38 RPL23AP45 RPL7P42 RPS3P2 RPS5P2 RPSAP44 RRAGD RRM2B RRP8 RWDD2B SACK1F SAMD8 SAP18 SAR1A SAR1B SARS1 SBDS SCG5 SCGN SDCBP SDF2 SDSL SEC13 SEC13P1 SEC22A
SEC22B SEC31A SELENOK SELENOS SERTAD1 SESN2 SKP1 SLC33A1 SLC35B1 SLC35F6 SLC3A2 SLC5A2 SMIM7 SNAPC5 SNU13 SPCS1 SPCS2 SPTY2D1 SQSTM1 SRA1 SRP54 SRPRB SSR1 SSR4 STT3A
SUCO TAF13 TAF9 TBC1D15 TENT5A TES TGIF1 THAP1 THAP5 TIMM17A TMBIM4 TMBIM6 TMED2 TMED4 TMEM11 TMEM116 TMEM179B TMEM208 TMEM209 TMEM263 TMEM33 TMEM38B TMEM39A TMF1 TOX4
TRAPPC2 TRIB3 TRIQK TSC22D2 TSPYL1 TTC8 TVP23B UBC UBE2B UFM1 UGDH UPP1 UQCC2 VAPA WHAMM XX-CR54.1 YIPF5 ZBTB43 ZFAND2A ZNF267 ZNF44 ZNF442 ZNF639 ZNF773
